# mitochondrial fragmentation involved in apoptotic process

Organism: Macaca mulatta
Source: Gene Ontology annotations
Aspect: biological process
Evidence codes: IBA biological aspect of ancestor; IEA electronic annotation; ISS sequence or structural similarity

The change in the morphology of the mitochondria in an apoptotic cell from a highly branched network to a fragmented vesicular form.

Genes annotated directly (4):
- BAX (BCL2 associated X, apoptosis regulator): involved in, ISS
- BNIP3L (BCL2 interacting protein 3 like): involved in, IBA
- DNM1L (dynamin 1 like): involved in, IBA; IEA
- BNIP3 (BCL2 interacting protein 3): involved in, IBA

Genes annotated directly: involved in, IEA (4):
- ATG3 (autophagy related 3)
- PTPMT1 (protein tyrosine phosphatase mitochondrial 1)
- CCAR2 (cell cycle and apoptosis regulator 2)
- ERBB4 (erb-b2 receptor tyrosine kinase 4)

Identifier: GO:0043653
Parent terms: is a apoptotic mitochondrial changes
